GTEx eQTL 2025
Organism: Homo sapiens
Source: Harmonizome
Significance values for all gene-SNP pairs testing likelihood that SNP affects gene expression

## chr8_70653719_G_T_b38
SNP on Chromosome 8 (Genotype Tissue Expression, rs13255886)
Genes: XKR9

## chr2_24111861_C_CA_b38
SNP on Chromosome 2 (Genotype Tissue Expression)
Genes: FAM228B

## chr12_112041740_C_T_b38
SNP on Chromosome 12 (Genotype Tissue Expression, rs10849995)
Genes: TMEM116

## chr6_108919920_C_T_b38
SNP on Chromosome 6 (Genotype Tissue Expression, rs2754818)
Genes: ARMC2

## chr22_45323616_C_G_b38
SNP on Chromosome 22 (Genotype Tissue Expression, rs2142552)
Genes: SIRAL2

## chr4_51844078_T_G_b38
SNP on Chromosome 4 (Genotype Tissue Expression, rs6838249)
Genes: DCUN1D4

## chr22_39360645_G_C_b38
SNP on Chromosome 22 (Genotype Tissue Expression, rs2049985)
Genes: SYNGR1

## chr6_32557212_T_C_b38
SNP on Chromosome 6 (Genotype Tissue Expression, rs116575354)
Genes: HLA-DQA2

## chr17_50169466_C_T_b38
SNP on Chromosome 17 (Genotype Tissue Expression, rs2696295)
Genes: SGCA

## chr16_12917309_C_A_b38
SNP on Chromosome 16 (Genotype Tissue Expression, rs7193468)
Genes: SHISA9

## chr14_22931535_G_C_b38
SNP on Chromosome 14 (Genotype Tissue Expression, rs34496309)
Genes: HAUS4

## chr6_56971347_C_A_b38
SNP on Chromosome 6 (Genotype Tissue Expression, rs9475760)
Genes: BEND6

## chr16_68375154_A_G_b38
SNP on Chromosome 16 (Genotype Tissue Expression, rs11645944)
Genes: PRMT7

## chr8_142804223_A_G_b38
SNP on Chromosome 8 (Genotype Tissue Expression, rs34090442)
Genes: SLURP2

## chr15_75610907_C_T_b38
SNP on Chromosome 15 (Genotype Tissue Expression, rs113756657)
Genes: SNUPN

## chr21_25540890_G_T_b38
SNP on Chromosome 21 (Genotype Tissue Expression, rs1740083)
Genes: MRPL39

## chr6_110420955_A_G_b38
SNP on Chromosome 6 (Genotype Tissue Expression, rs9481066)
Genes: DDO

## chr17_45701985_G_A_b38
SNP on Chromosome 17 (Genotype Tissue Expression, rs17688922)
Genes: LRRC37A2

## chr7_149083195_C_A_b38
SNP on Chromosome 7 (Genotype Tissue Expression, rs2373438)
Genes: ZNF786

## chr11_102711137_T_C_b38
SNP on Chromosome 11 (Genotype Tissue Expression, rs1276284)
Genes: MMP27

## chr1_84960477_G_T_b38
SNP on Chromosome 1 (Genotype Tissue Expression, rs600924)
Genes: MCOLN3

## chr18_12993196_A_C_b38
SNP on Chromosome 18 (Genotype Tissue Expression, rs28619103)
Genes: CEP192

## chr19_32876327_T_C_b38
SNP on Chromosome 19 (Genotype Tissue Expression, rs11666472)
Genes: SLC7A9

## chr8_124181805_G_C_b38
SNP on Chromosome 8 (Genotype Tissue Expression, rs4366065)
Genes: TMEM65

## chr13_95654576_A_G_b38
SNP on Chromosome 13 (Genotype Tissue Expression, rs76030156)
Genes: DZIP1

## chr17_44861802_G_A_b38
SNP on Chromosome 17 (Genotype Tissue Expression, rs9910260)
Genes: EFTUD2

## chr2_119464285_G_A_b38
SNP on Chromosome 2 (Genotype Tissue Expression, rs57757577)
Genes: SCTR

## chr19_49465450_C_T_b38
SNP on Chromosome 19 (Genotype Tissue Expression, rs10422735)
Genes: ALDH16A1

## chr19_45296184_T_C_b38
SNP on Chromosome 19 (Genotype Tissue Expression, rs344807)
Genes: MARK4

## chr16_84177143_T_C_b38
SNP on Chromosome 16 (Genotype Tissue Expression, rs11149630)
Genes: TAF1C

